GO term: serine-type carboxypeptidase activity
Species: Escherichia coli K-12
Database: Gene Ontology annotations
Description: Catalysis of the hydrolysis of a single C-terminal amino acid residue from the C-terminus of a polypeptide chain by a catalytic mechanism that involves a catalytic triad consisting of a serine nucleophile that is activated by a proton relay involving an acidic residue (e.g. aspartate or glutamate) and a basic residue (usually histidine).
Identifier: GO:0004185
Synonyms: serine carboxypeptidase activity
Parent terms: is a carboxypeptidase activity; is a serine-type exopeptidase activity
Child terms with annotated genes: serine-type D-Ala-D-Ala carboxypeptidase activity (10); peptidoglycan L,D-transpeptidase activity (6)
Aspect: molecular function
Evidence codes: IBA biological aspect of ancestor; IEA electronic annotation; ISM sequence model; RCA reviewed computational analysis

Genes annotated directly (2):
- mrcA (peptidoglycan glycosyltransferase/peptidoglycan DD-transpeptidase MrcA): enables, RCA PMID:3882429
- dacB (peptidoglycan DD-endopeptidase DacB): enables, IEA; IBA; ISM PMID:2040429

Further genes annotated to more specific terms (13):
pbpG PBP1Balpha dacD dacC ldtA ldtD ldtC dacA mrdA ldtE ftsI ldtB yfeW
